Organism: Homo sapiens
Source: Human Reference Atlas ASCT+B tables
Organ: allen brain
References: Siletti, Kimberly et al. 2022. "Transcriptomic diversity of cell types across the adult human brain." bioRxiv. https://doi.org/10.1101/2022.10.12.511898; https://doi.org/10.1101/2022.10.12.511898

Gene markers (2):
- NTS (neurotensin)
- ST18 (ST18 C2H2C-type zinc finger transcription factor)

Cell type: CA4_191, allen brain
Located in: hippocampal gyrus (formation)
